# ropivacaine pharmacodynamics pathway

Organism: Rattus norvegicus
Source: Rat Genome Database Pathway Ontology annotations
Evidence codes: ISO sequence orthology

The pathway of ropivacaine-target interaction and of the biochemical or physiological responses to drug. The drug exerts its effects by blocking the voltage-gated sodium channels. Genetic variations can cause differences in the response of the organism to the drug.

Genes annotated directly: ISO from SMPDB (30):
- Atp1b2 (ATPase Na+/K+ transporting subunit beta 2)
- Pcsk2 (proprotein convertase subtilisin/kexin type 2)
- Fxyd2 (FXYD domain-containing ion transport regulator 2)
- Grin1 (glutamate ionotropic receptor NMDA type subunit 1)
- Oprm1 (opioid receptor, mu 1)
- Drd1 (dopamine receptor D1)
- Slc6a4 (solute carrier family 6 member 4)
- Chrnb2 (cholinergic receptor nicotinic beta 2 subunit)
- Kcnd2 (potassium voltage-gated channel subfamily D member 2)
- Atp1a1 (ATPase Na+/K+ transporting subunit alpha 1)
- Atp1a2 (ATPase Na+/K+ transporting subunit alpha 2)
- Slc6a2 (solute carrier family 6 member 2)
- Scn10a (sodium voltage-gated channel alpha subunit 10)
- Cacnb1 (calcium voltage-gated channel auxiliary subunit beta 1)
- Cacna1a (calcium voltage-gated channel subunit alpha1 A)
- Adra1a (adrenoceptor alpha 1A)
- Grin3a (glutamate ionotropic receptor NMDA type subunit 3A)
- Atp1b3 (ATPase Na+/K+ transporting subunit beta 3)
- Kcnip2 (potassium voltage-gated channel interacting protein 2)
- Grin2a (glutamate ionotropic receptor NMDA type subunit 2A)
- Slc6a3 (solute carrier family 6 member 3)
- Htr1a (5-hydroxytryptamine receptor 1A)
- Atp1b1 (ATPase Na+/K+ transporting subunit beta 1)
- Atp1a4 (ATPase Na+/K+ transporting subunit alpha 4)
- Scn1b (sodium voltage-gated channel beta subunit 1)
- Chrna4 (cholinergic receptor nicotinic alpha 4 subunit)
- Atp1a3 (ATPase Na+/K+ transporting subunit alpha 3)
- Atp1b4 (ATPase Na+/K+ transporting family member beta 4)
- Cacna2d2 (calcium voltage-gated channel auxiliary subunit alpha2delta 2)
- Pomc (proopiomelanocortin)

Identifier: PW:0002249
Parent terms: is a ropivacaine drug pathway
